Organism: Homo sapiens
Source: Gene Ontology annotations
Aspect: molecular function
Evidence codes: IDA direct assay; IEA electronic annotation

Genes annotated directly (1):
- TRMT11 (tRNA methyltransferase 11): enables, IDA PMID:37283053; IEA

GO term: tRNA (guanine(10)-N2)-methyltransferase activity
Catalysis of the reaction: guanosine(10) in tRNA + S-adenosyl-L-methionine = H+ + N(2)-methylguanosine(10) in tRNA + S-adenosyl-L-homocysteine.
Identifier: GO:0160102
Synonyms: tRNA (guanine(10)-N(2))-methyltransferase activity; tRNA (guanosine(10)-N(2))-methyltransferase activity
Parent terms: is a N-methyltransferase activity; is a tRNA (guanine) methyltransferase activity
